Transcription factor: daf-16 (Forkhead box protein O) (part 1 of 2)
Species: Caenorhabditis elegans
Database: UniBind robust binding sites
Method: ChIP-seq peaks with a well-placed motif match, within 500 bases of a transcription start site

Genes with a site, most supported first (4056):
vps-25, Y111B2A.32, Y111B2A.33, C06A6.14, tig-2, ptrn-1, marc-4, acs-13, wwp-1, Y65B4BR.10, Y48G8AL.13, F47G6.t1, F47G6.6, ubc-3, egl-30, tub-2, Y71G12A.5, cdk-7, rpl-10a, Y71F9AL.9, Y71F9AL.19, Y71F9AL.20, azin-1, sls-2.4, R12E2.18,
tufm-2, exoc-7, scpl-3, anc-1, ZK973.23, rpl-24, rps-10, D1007.20, 21ur-11631, D1007.22, snf-1, F48C1.12, tent-5, ubl-5, T19B4.8, T19B4.9, unc-94, usp-5, nse-1, hrpk-1, lbp-5, hrpf-1, C30F12.5, VF15C11L.1, VF15C11L.2,
W01A8.8, mrpl-13, F13G3.10, ndub-7, mce-1, pck-2, T28B8.1, sod-2, tin-13, F55H12.7, spd-2, F32H2.10, rbpl-1, C31H5.4, rad-54.L, snx-3, F46A9.10, skr-1, C04F12.16, K10C3.4, ced-12, Y106G6E.7, tli-1, B0511.12, dpsm-1,
fkb-2, Y40B1A.5, rpl-31, sac-2, hmg-6, F47G4.9, frm-1, cyn-5, W09G10.t1, W09G10.9, nta-1, R03H10.1, ZK546.18, ZK546.19, sls-2.2, C17C3.23, phb-2, gldi-2, sod-1, T07F8.4, pcrg-1, mrpr-1, nhr-21, rpb-4, mtch-1,
ZK1290.22, ostb-1, C08B11.11, C08B11.13, K02C4.2, K02C4.8, ctns-1, M110.3, iff-2, T22C8.6, F07H5.5, ddx-19, T07D4.5, T24B8.3, 21ur-14806, T24B8.22, jun-1, dnj-20, taf-8, wee-1.3, 21ur-12807, bath-38, F52H3.11, daf-19, gst-5,
F33A8.11, aars-1, rga-1, dnj-13, F54D5.18, F54D5.22, VF13D12L.3, sop-2, hphd-1, F18A11.10, F18A11.11, lec-1, tbc-14, pqn-27, E01G4.3, mir-4929, rpoa-1, cup-14, ndub-8, Y39G8B.2, F01D5.12, F01D5.14, hmg-1.1, Y48B6A.18, Y48B6A.21,
nurf-1, mir-5595, K04B12.2, K04B12.8, cmtr-1, Y53F4B.47, gst-27, Y53F4B.48, Y53F4B.58, Y46E12BL.9, Y22D7AR.2, fbxa-13, let-805, tufm-1, daf-2, linc-143, M01F1.4, mrpl-35, rilp-1, lec-4, tir-1, M88.10, mlcd-1, idhg-1, nifk-1,
T04A8.8, smcr-8, wip-1, alh-1, dhs-9, F09F7.6, F56D2.9, frm-2, C05D11.5, C05D11.13, panl-2, F31E3.9, F31E3.10, yju-2, akap-17A, C07H6.2, C02F5.12, B0303.7, mtss-1, ZK643.9, ZK1098.3, ZK632.10, ZK632.11, ZK1128.10, W09D10.5,
ran-1, dkc-1, K01G5.11, K01G5.12, rsa-2, crh-1, C18D11.3, wah-1, zip-1, rpt-6, scav-3, epc-1, Y111B2A.12, Y111B2A.34, hut-1, rpl-15, K11H12.8, R05C11.5, trap-3, Y38F2AR.16, Y38F2AR.17, manf-1, Y67D8C.16, mir-58.1, Y67D8A.6,
madf-9, nape-1, R08C7.11, R08C7.16, M01H9.3, cyc-2.1, 21ur-8507, 21ur-13358, 21ur-5852, 21ur-10994, nbet-1, Y59E9AL.36, Y4C6B.t1, 21ur-5279, Y4C6B.98, 21ur-9498, T12E12.44, 21ur-9548, linc-50, 21ur-3446, 21ur-14540, 21ur-2239, 21ur-14129, 21ur-8200, 21ur-14910,
21ur-7639, F26D12.99, 21ur-4099, 21ur-2427, 21ur-4721, 21ur-7646, 21ur-7216, 21ur-8922, 21ur-5484, 21ur-11063, 21ur-15064, C55C3.72, 21ur-6496, pam-1, dif-1, C08G9.9, cdgs-1, T26A8.6, lin-49, T28C6.8, C53B4.3, C53D6.6, C46C2.8, Y11D7A.10, ethe-1,
smy-2, smy-1, K07F5.21, pyp-1, ZK593.13, ZK593.14, mogs-1, F13H10.8, F13H10.10, F13H10.11, F12F6.1, F40F11.3, F40F11.6, nhr-43, C29E6.10, C29E6.12, T12G3.2, T12G3.9, Y62E10A.13, gcl-1, tlp-1, Y37A1B.331, Y37A1B.336, sqrd-1, 21ur-936,
21ur-10600, 21ur-916, 21ur-14429, 21ur-7402, 21ur-865, 21ur-12748, 21ur-6848, 21ur-15504, 21ur-6987, Y57G11C.1146, 21ur-4785, 21ur-3785, 21ur-8973, 21ur-10638, 21ur-8271, 21ur-9245, spig-12, Y7A9D.t3, 21ur-3939, Y7A9D.66, B0348.10, cgp-1, lec-12, icl-1, srh-2,
C05E4.16, tank-1, nhr-177, dhs-13, nhr-56, cyp-33C9, arrd-21, unc-62, ugt-61, abhd-5.1, tam-1, mir-253, F44E7.5, F44E7.13, F44E7.15, pcm-1, C10F3.15, cpi-2, seip-1, R01B10.7, dmd-7, K08B12.6, K08B12.8, ZK40.7, dpy-11,
F46E10.13, uvs-1, abhd-12, natb-1, Y97E10AL.4, ttr-47, his-37, slcr-46.3, aagr-3, drap-1, ztf-7, F46B6.15, rmd-2, T06E8.6, chpf-1, F25D1.10, F25D1.11, F32G8.11, ttr-23, mboa-2, tmed-10, nhr-68, H12C20.7, mpst-1, D2023.6,
gcy-33, F57F5.t1, F57F5.7, mir-87, F10C2.11, lin-25, ZC443.8, C34B4.2, C56A3.4, C56A3.5, C50B8.4, C06B3.7, ric-7, K02E11.13, cept-2, nxf-1, C15H11.11, unc-112, W06A7.12, bath-36, Y75B12B.16, C55A1.6, C55A1.7, num-1, amx-3,
ife-2, lgl-1, tbc-11, pifk-1B, mir-73, mir-74, T24D8.11, T24D8.14, T24D8.16, F52H2.13, T03G6.5, T03G6.6, T03G6.t1, immt-1, T14G11.6, C14A11.9, kin-29, ztf-13, F40F4.7, sorf-1, mir-271, C04F6.8, ZK377.13, F47B7.12, fkh-9,
K03C7.13, K03C7.6, K03C7.8, ZK470.11, F48D6.5, F48D6.6, C52B9.4, dgk-2, F46H6.8, nhr-35, 21ur-11723, F43C9.t1, F43C9.5, act-4, M03F4.12, sek-3, cal-5, rga-8, C25F6.10, C25F6.12, C25F6.15, C25F6.17, C54G7.16, soc-3, F14D12.10,
F14D12.11, F13D11.7, F13D11.9, F13D11.13, F13D11.22, acs-17, kynu-1, bca-1, T13C5.6, C14F11.14, col-166, C15B12.4, C15B12.8, C53B7.8, F46H5.4, 21ur-14279, K08A8.4, K08A8.8, eef-1A.2, R03G5.8, 21ur-13424, K02A6.3, tag-123, F16F9.19, ajm-1,
memb-1, phf-34, tsp-21, C17G1.9, C17G1.11, myrf-2, F44A6.5, acl-5, cdk-11.2, ZC504.9, ZC504.12, nhx-5, C03A3.2, sdc-2, selt-1.1, sto-4, Y71H9A.9, D1053.5, D1053.6, mir-239.2, C34E11.9, C34E11.20, srdf-2.2, H36L18.5, ugt-50,
C34E7.5, C34E7.7, C34E7.8, F11C1.1, mob-2, F02C12.1, linc-34, T21H8.7, T21H8.8, sym-4, linc-54, eor-2, wshc-2, epn-1, T04C10.8, T04C10.9, C27C12.1, C27C12.4, rbg-1, piki-1, Y15E3A.5, Y15E3A.8, Y15E3A.13, gob-1, serp-1.1,
B0395.3, F09C8.5, sdc-1, taf-3, T01C8.9, aak-2, T20F7.1, F10D7.5, tps-1, F31A3.6, F31A3.7, nlp-40, Y18H1A.8, Y18H1A.9, Y18H1A.16, shc-1, npr-23, R06A10.1, Y48G8AL.19, Y92H12BM.1, Y92H12BR.7, acs-16, mab-20, Y71G12B.37, trpp-10,
ekl-7, Y39G10AR.30, fbp-1, F40E3.9, F32B5.12, W03D8.2, W10C8.12, trap-1, K09H9.5, nol-58, zip-4, F25F1.3, F25F1.4, T28F2.t1, smp-2, D1037.1, inx-12, ric-19, pmlr-1, rpl-13, unc-11, T03F1.6, unc-73, unc-89, gclm-1,
R12E2.8, met-1, T03A1.5, ZK973.19, pqn-24, acbp-1, lmd-2, Y119C1A.1, B0041.5, B0041.12, linc-91, ugt-28, M04F3.5, 21ur-10520, lfe-2, dhs-2, nath-10, frm-4, C24A11.13, rpl-19, 21ur-12380, tom-1, pamn-1, C32F10.8, stam-1,
T09B4.8, ech-1.2, T08B2.t1, T08B2.13, T08B2.14, rps-17, cof-2, spp-15, gld-2, R10A10.3, ncbp-1, rbx-2, K06A5.10, dad-1, tre-1, F57B10.17, ipgm-1, F57B10.16, let-607, D2092.13, K02F2.11, asd-2, T21G5.7, cerk-1, T10B11.6,
idhg-2, F15C11.4, plin-1, unc-14, M05B5.7, M05B5.9, unc-15, ZK524.4, T28F4.4, dap-1, C26C6.12, C26C6.13, D2030.2, wdr-23, lsy-22, F27D4.12, F27D4.11, D2005.3, D2005.4, 21ur-12756, F55D12.1, T22C1.11, T22C1.17, K04G2.7, rme-8,
dhs-3, kin-10, F52B5.9, F02E9.7, F10D11.2, D1081.15, D1081.16, slc-25A42, cfim-1, syp-3, F39H2.3, DY3.9, cids-2, F29D10.6, linc-84, T08G11.9, F36F2.1, rsbp-1, ZK858.6, lipt-1, F14B4.t1, rab-5, hsp-70, mir-2, F16A11.5,
ppfr-1, stl-1, sacm-1L, tspo-1, cri-1, K07A1.18, cel-1, npp-14, ikb-1, eat-16, C16C2.7, C16C2.8, C16C2.9, C16C2.10, K02A11.5, K02A11.11, K02A11.12, K02A11.9, K10C3.9, K10C3.10, nhr-49, T23H4.t1, mom-4, lsl-1, B0379.6,
tag-353, F25D7.9, F25D7.11, F25D7.6, sec-8, F59C6.15, F59C6.19, clc-14, ndk-1, daf-16, H36N01.1, H36N01.4, R13H8.5, spt-16, ego-2, Y53H1C.3, F32B4.t1, prel-3, C15C6.3, pri-2, Y18D10A.4, tba-2, F17B5.1, T04D3.5, T04D3.t2,
gpi-1, cox-4, W09C5.9, ints-4, ZC334.12, ZC334.17, bath-40, gpr-158, Y54E5B.6, Y54E5B.7, eva-1, kin-1, mir-8186.1, mir-8186.2, sftb-6, luc-7L3, T25D3.4, T25D3.6, scc-2, misc-1, B0432.10, K01A2.5, K01A2.3, alg-2, T07D3.12,
T07D3.4, K02E7.6, lin-42, F47F6.11, nol-6, F54A3.6, ZK1240.3, ZK1240.1, ZK1240.8, F43C11.6, F43C11.14, pqn-42, Y47G7B.2, wdr-31, Y25C1A.13, ZC239.6, C16C8.t1, C16C8.t2, C16C8.24, clec-126, W09G10.t2, W09G10.t3, pqn-48, K07E1.2, ipla-1,
F35D11.4, F10G7.10, gst-7, pgm-1, aagr-2, ZK546.20, rnh-1.0, F33G12.t1, dsh-2, ampd-1, dsh-1, C34F11.10, C34F11.11, prdx-2, pkc-3, F09E5.22, fbxl-3, F07F6.8, C17C3.1, cdc-14, C17G10.11, dhs-6, vps-13D, K05F1.6, F10C1.t1,
F10C1.16, linc-44, K05F1.10, lec-5, ZK1248.21, sls-2.1, F55C12.18, cgt-3, egl-44, casy-1, ran-5, R12C12.6, R12C12.13, rbbp-5, tpp-2, C29H12.2, F13H8.11, C32D5.17, C32D5.18, txt-18, C32D5.8, K10B2.4, F18C5.10, rpy-1, F31E8.4,
egl-27, ceh-38, malt-1, sup-39, mir-1831, 21ur-14704, C15F1.14, F10E7.11, aqp-1, linc-125, F32A5.8, C30G12.9, C30G12.10, msra-1, aka-1, ubc-6, ZK1290.14, F35D2.16, R153.5, pde-4, alfa-1, cpna-5, T09A5.18, T01H3.3, usp28,
sfxn-5, rpl-10L, ints-11, ifg-1, dab-1, F35C11.2, F35C11.4, srdh-1, ran-3, C26D10.3, hel-1, taap-1, F54C9.3, rabi-1, pyr-1, hgap-2, K08F8.12, enol-1, chmp-7, T24B8.12, T24B8.14, dpl-1, T26C5.3, aqp-2, C01G6.13,
sdhb-1, cup-15, T19H5.4, ZK1320.11, aqp-10, T10B9.11, T10B9.12, cyp-13A6, R53.5, lec-2, F52H3.6, nep-26, anr-52, C07E3.15, F59B10.4, R166.6, lact-3, col-39, cyn-4, copz-1, R03D7.2, C09D8.7, sdhd-1, ilkp-1, lir-3,
ooc-3, prel-1, gtf-2E2, F54D5.7, gfat-1, F07A11.9, ZK20.8, ghi-1, F44E5.14, npp-3, top-2, mir-45, ZK930.13, mir-42, mir-43, mir-44, ZK930.12, Y17G7B.25, marc-5, pisy-1, Y46G5A.40, Y46G5A.15, Y38F1A.11, F18A11.8, mecr-1,
mir-2215, Y48C3A.20, Y48C3A.25, lin-38, gst-20, gst-19, tag-10, phdh-1, men-1, F57C2.5, spat-1, mog-4, unc-52, W01D2.3, W01D2.7, W01D2.9, gst-28, attf-3, pals-24, ubc-20, gei-4, F30H5.4, lec-6, C09F5.1, pat-12,
zip-2, K02F3.15, arx-4, fbxa-33, ZC47.8, clp-4, W04B5.3, W04B5.5, 21ur-12499, gpa-17, Y71H2AM.11, mec-12, Y53G8AR.10, rsu-1, C32A3.5, C46F11.7, C46F11.8, C36A4.10, C36A4.14, wht-3, atf-7, C07G2.4, sel-2, F10F2.12, F10F2.15,
tag-243, mel-28, C26E6.16, pcf-11, linc-2, K10D2.10, syx-16, gop-1, sumv-1, ZC395.5, ZC395.12, F52C9.t1, F52C9.10, W03A5.2, Y32H12A.8, dnj-24, disl-2, T24G10.2, F48E8.4, R02F2.1, ced-6, hpo-28, dpff-1, C28H8.2, tdo-2,
F25B5.3, F25B5.6, T04C9.8, T04C9.11, rotr-1, wht-7, 21ur-11634, F47D12.9, trmt-10C.2, C56G2.22, C56G2.21, T26A5.10, F28F5.4, rpn-6.1, mir-2213, F11H8.t1, eco-1, H14A12.3, C18H2.7, ZK112.4, C06G4.t1, C06G4.7, lin-36, F44B9.11, K06H7.2,
atg-13, fbxl-1, F10E9.13, F10E9.15, unc-116, rpn-3, hsp-110, C30C11.14, F42H10.13, C04D8.3, C04D8.5, hadb-1, pdhk-2, sma-2, tomm-70, zfp-1, F54F2.13, mir-90, K01F9.7, glb-1, R107.2, saeg-2, dars-1, ctr-9, sod-4,
prp-40, C07A9.14, ZK632.9, dhhc-4, ttr-2, rgs-1, C05B5.13, T20G5.16, nex-2, sip-1, sly-1, F43D9.8, epg-6, Y39A1A.t1, Y39A1A.29, Y39A1A.10, K11D9.10, fbxb-85, hex-3, tmie-1, unc-119, Y47D3A.14, aakb-2, teg-1, mcm-10,
bed-2, Y47D3B.16, Y47D3B.24, Y47D3B.15, Y47D3B.20, Y47D3B.23, Y66D12A.t1, Y66D12A.28, Y66D12A.29, C24H11.2, C24H11.t1, C24H11.13, Y56A3A.37, Y56A3A.38, Y56A3A.33, zip-12, Y75B8A.63, gldi-8, F14F7.t1, F14F7.6, cyp-13A11, F56A8.9, F56A8.3, acaa-2, kel-3,
T12D8.9, hip-1, lit-1, W06F12.5, T05C7.9, daf-1, pnc-1, intk-1, T07A9.12, 21ur-12468, hum-8, K11H12.t1, dcap-1, Y55F3AR.2, cct-8, Y55F3AR.4, Y104H12D.2, Y77E11A.7, npp-20, nhr-92, Y41D4B.25, rps-28, cmk-1, F55A8.6, T04C4.3,
sec-61.B, Y94H6A.5, Y54G2A.52, Y54G2A.40, Y54G2A.66, pugs-9, W08E12.7, zip-11, mai-2, ZC416.2, CC8.2, F37C4.6, F37C4.8, W02C12.4, R08C7.12, M01H9.4, M01H9.8, M01H9.9, F28E10.8, F28E10.11, ubc-9, F29B9.11, T22B11.8, nhr-104, 21ur-10967,
21ur-10792, Y9C9A.16, linc-79, 21ur-2397, 21ur-6198, 21ur-9336, C02B10.72, soc-2, W03F8.4, slc-46A, F41H10.4, hda-6, 21ur-11261, mir-228, 21ur-9840, 21ur-1860, 21ur-3329, 21ur-4713, 21ur-10155, 21ur-11244, 21ur-8766, 21ur-7508, fkh-7, 21ur-3962, 21ur-3065,
21ur-8220, 21ur-15028, 21ur-6692, 21ur-13885, 21ur-1357, 21ur-6602, 21ur-3187, 21ur-8481, 21ur-10079, csn-5, srd-6, 21ur-15174, B0547.34, 21ur-1247, 21ur-206, 21ur-6898, 21ur-4977, 21ur-1908, 21ur-13594, 21ur-987, 21ur-14959, 21ur-8307, 21ur-9021, 21ur-8397, rps-25,
K02B2.37, B0350.t1, 21ur-5229, 21ur-3644, B0350.73, 21ur-2935, B0350.67, B0350.80, B0350.84, unc-44, B0350.76, C46G7.5, ugt-20, 21ur-4109, 21ur-11431, 21ur-9826, 21ur-7661, exos-2, 21ur-8832, Y73B6BL.282, Y73B6BL.284, Y73B6A.15, H34C03.18, vha-8, C17H12.2,
C17H12.33, 21ur-11363, 21ur-14926, C17H12.31, T05A12.3, T05A12.4, ZC477.3, rde-8, srlf-7, C42D4.17, gstk-2, C06E4.4, C06E4.6, F42C5.4, rps-8, F42C5.14, F42C5.16, mob-3, pitr-1, plc-4, R05G6.4, F49E8.6, imp-3, mvb-12, czw-1,
F20D12.12, C26B2.7, sax-7, C18F3.11, C18F3.12, Y42H9AR.4, pmk-3, C07G1.15, gpx-6, serp-1.2, nucl-1, K07H8.14, praf-3, nap-1, spp-10, cyp-33E2, 21ur-15295, F42A9.17, linc-126, snrp-3, klp-11, F20C5.11, npp-23, spr-2, rad-54.L2,
bre-1, 21ur-13391, C46C2.2, coa-4, T20D3.14, F56D5.3, elo-1, F56H11.8, F56H11.11, 21ur-14817, ZK1251.15, cka-1, T13F2.6, fat-3, dhp-2, F44D12.17, F44D12.18, dhs-12, K08F4.13, K04D7.8, K04D7.10, C24F3.2, C24F3.7, R09E10.13, unc-43,
C02F4.11, C02F4.9, C02F4.10, allo-1, ugt-54, 21ur-14343, hars-1, T11G6.2, ZK593.2, fic-1, Y43E12A.6, mir-53, hrg-5, M7.15, enpl-1, imp-2, F22B3.16, F22B3.17, catp-8, mbf-1, nse-4, sms-1, mep-1, M04B2.10, M04B2.11,
M04B2.12, M04B2.13, sec-24.1, F12F6.13, F12F6.14, F12F6.15, srgp-1, ZK809.8, ZK809.13, M117.1, tag-30, ZK822.10, gdh-1, ZK829.7, mig-32, F11A10.6, M18.11, aly-3, 21ur-13274, 21ur-15547, F35G2.16, F07C6.4, mbk-2, scl-2, prcc-1,
C39E9.12, B0564.2, lev-1, ttr-45, W02A2.9, tbc-9, 21ur-14338, 21ur-6742, 21ur-11143, 21ur-5002, 21ur-8910, 21ur-6874, rpl-18, iscu-1, vamp-8, 21ur-12025, 21ur-6579, 21ur-7913, lin-66, 21ur-926, 21ur-558, 21ur-3542, 21ur-4180, 21ur-8907, 21ur-12729,
21ur-9533, mir-52, Y37A1B.330, Y37A1B.333, Y37A1B.335, 21ur-5281, 21ur-5372, 21ur-5406, 21ur-6161, 21ur-12746, 21ur-9514, 21ur-8995, 21ur-15640, 21ur-3959, 21ur-5199, 21ur-13707, 21ur-7044, 21ur-15407, 21ur-5725, 21ur-15306, 21ur-723, 21ur-8350, 21ur-13120, 21ur-5608, sec-61.A,
21ur-2599, 21ur-14718, 21ur-10250, 21ur-9510, Y57G11C.t1, 21ur-6217, 21ur-12336, 21ur-7052, 21ur-14503, 21ur-9109, 21ur-4897, 21ur-4011, 21ur-7832, ccg-1, 21ur-361, 21ur-4841, 21ur-11285, 21ur-10957, 21ur-5930, 21ur-11787, Y73F8A.13, 21ur-932, 21ur-12504, 21ur-1387, 21ur-7288,
21ur-12422, 21ur-7379, ntl-11, 21ur-2237, 21ur-13994, 21ur-10205, 21ur-6721, 21ur-11966, 21ur-7423, 21ur-703, 21ur-10400, 21ur-14321, 21ur-9349, 21ur-5471, Y105C5A.1268, Y105C5A.1272, Y105C5A.14, 21ur-13726, 21ur-9312, 21ur-12855, 21ur-13200, 21ur-7757, 21ur-3424, 21ur-9798, Y51H4A.939,
21ur-3838, 21ur-13550, 21ur-8609, 21ur-2031, 21ur-10355, 21ur-8851, atgp-1, clec-196, F26D10.23, F26D10.24, epic-1, F11E6.21, phf-10, nhr-55, nhr-212, trm-2A, rab-1, C39F7.7, nhr-178, hsp-16.2, hsp-16.41, alh-5, lbp-9, nhr-133, cyp-33C7,
nhr-182, nhr-228, acr-17, F53E10.1, W02G9.t2, W02G9.7, dod-3, ifc-1, zmp-3, arrd-19, gst-33, nlp-28, nhr-57, D2063.1, exc-15, Y61A9LA.1, C37H5.13, srr-6, 21ur-13377, mlk-1, Y58A7A.5, Y58A7A.8, C35A11.2, C35A11.7, F08F3.12,
21ur-14854, F25B4.15, F25B4.16, F26F12.16, F26F12.17, F26F12.19, W06H8.9, W06H8.10, W06H8.12, W06H8.13, W06H8.14, W06H8.17, K08B12.10, K08B12.9, F31F7.1, T28C12.8, T28C12.7, F13H6.10, F13H6.13, F13H6.16, F13H6.24, T05H4.3, T05H4.15, acl-8, F44C4.10,
T10H9.10, mtl-1, W02F12.2, W02F12.10, dlst-1, W02F12.11, T19F4.5, T19F4.6, nhr-161, nhr-42, npa-1, nhr-135, ugt-41, F09G2.2, F09G2.14, F25E5.1, C54F6.5, xpo-1, ZK742.8, ZK742.4, txt-5, F40A3.3, Y97E10AR.1, Y97E10AR.6, srp-7,
cest-17, K07C11.8, C16D9.15, F52E1.15, F52E1.16, lmd-3, dnj-22, natc-1, ZK994.t3, ZK994.9, atg-18, B0507.2, C01B7.8, C01B7.14, T27E4.7, spas-1, C24B5.4, acl-14, try-5, K07B1.7, F36D4.t2, F36D4.10, F36D4.11, gsnl-1, nstp-10,
ZK287.12, sulp-8, F40F9.14, F40F9.15, lsy-12, fshr-1, C27H6.11, lea-1, K08H10.15, K08H10.16, T06E8.2, ZK856.7, nhr-232, crim-1, K07C5.15, K07C5.16, K07C5.13, egl-9, 21ur-15622, F25D1.5, F17C11.4, anr-43, pak-2, T04C12.31, T04C12.8,
T04C12.27, T04C12.29, T03F7.7, F47G9.4, F57B7.9, C55A6.10, C55A6.19, ccch-1, F38B7.15, F38B7.16, T27F2.5, T27F2.6, F46F3.6, F46F3.10, F46F3.15, F46F3.23, R13H4.2, adh-1, sma-1, aman-2, cpr-1, C52E4.17, mif-2, add-2, F10C2.12,
nhr-136, dpy-30, ZK863.11, rskd-1, C54D10.10, F28C1.12, W04D2.8, W04D2.9, W04D2.12, T28H10.2, lgmn-1, F45D3.14, F45D3.4, istr-1, hrg-9, R186.8, far-3, lap-2, W07G4.11, C34D1.4, zip-5, uig-1, F32F2.2, C26E1.7, ifbp-1,
Y2H9A.4, frpr-5, cav-2, bir-2, nuaf-1, letm-1, F35E12.13, F20G2.2, decr-1.1, F55B12.10, F09F3.8, K02E11.t1, F47B8.4, R02D5.15, R02D5.18, R02D5.16, R02D5.17, R02D5.21, R02D5.22, R11H6.2, C54G10.1, W06A7.10, ret-1, fib-1, mut-15,
mcm-3, nssp-71, cyn-7, Y75B12B.11, Y75B12B.12, nhr-151, linc-108, F53E4.1, Y6E2A.4, gst-38, T10C6.15, F22B8.7, skr-3, srh-269, T03E6.t1, T03E6.13, F47H4.2, fbxa-134, csn-1, C08E8.4, ttr-24, ttr-25, Y39B6A.5, pph-5, Y39B6A.3,
Y43F8C.t8, cdkr-3, prmt-1, dct-16, Y44A6C.3, ipla-3, tpan-1, fkb-6, F31D4.2, sor-3, C04E7.t1, C04E7.7, B0310.7, B0310.9, F57C12.2, F13C5.1, ile-2, trap-2, daf-3, sel-12, apm-3, dgk-1, sec-22, stau-1, snx-1,
zfp-3, acly-1, tts-1, F09E10.10, F09E10.14, K06A9.2, ceh-39, T26C11.10, Y59E1B.1, Y102A11A.15, aakg-4, T01B6.8, T01B6.9, T01B6.5, K02E10.4, K02E10.6, R11B5.t1, R11B5.12, R11B5.t2, F52H2.3, F52H2.t2, F52H2.10, nhr-40, C14A11.2, ntfc-1,
F52B10.3, F52B10.6, F52B10.19, F52B10.20, gbb-1, M02F4.11, sec-3, mai-1, gcc-1, C15C7.12, lbp-1, ZK563.t1, ZK563.8, ZK377.9, rgs-7, sax-1, R11G1.2, C02F12.5, ceh-63, tag-52, F47B7.11, F35A5.8, K03C7.4, ttr-48, ZC64.5,
C16B8.t1, C16B8.t2, C16B8.t3, C16B8.8, ZK470.9, C52B9.15, F25F6.t2, F25F6.2, F02E8.11, F02E8.12, F46H6.7, F46H6.9, F46H6.12, tmyb-1, C05E11.9, T13H2.7, T13H2.9, pqn-65, T13H2.6, T13H2.8, dhhc-10, dnj-14, glit-1, DL2.1, DL2.2,
R08E3.6, R08E3.3, M03F4.6, M03F4.13, apl-1, pqn-62, H28G03.8, Y34B4A.2, ags-3, jkk-1, dpyd-1, C25F6.14, C25F6.13, C25F6.16, C25F6.22, dlg-1, C25F6.11, C25F6.26, T22B7.7, set-20, W01C8.5, W01C8.13, C54H2.10, C54H2.11, F13D11.3,
F13D11.14, F13D11.21, puf-9, W06B11.7, W06B11.9, klp-13, C09B8.11, C09B8.12, C09B8.14, C15H9.5, C15H9.2, nnt-1, C34H3.6, hsp-43, C14F11.11, C14F11.20, C14F11.15, C14F11.30, lro-1, col-167, cdf-1, cpr-6, C56E10.3, K11G12.6, C53B7.3,
sid-5, F14B8.6, C16E9.2, pdi-6, ist-1, dnj-7, ZK867.15, ZK867.22, F46H5.3, T08A9.t1, T08A9.15, ttr-59, F46C8.16, F08C6.13, F08C6.17, twk-17, C44E12.4, C44E12.5, ZK154.5, ZK154.6, adm-4, C14F5.10, C14F5.11, his-71, C34D10.4,
C34D10.1, C18A11.t2, C18A11.13, C18A11.11, C18A11.12, C18A11.1, M60.4, F40B5.6, F40B5.7, F40B5.2, F16F9.1, T01B10.9, T01B10.10, sdha-1, D2021.5, D2021.6, D2021.4, H35N09.1, H35N09.2, K09E2.2, K09E2.3, M02D8.3, 21ur-14115, R04E5.7, R04E5.t6,
R04E5.17, R04E5.9, C06E2.12, C48C5.4, C48C5.5, C48C5.8, C48C5.9, C48C5.t2, C24A3.2, C24A3.14, H08J11.t3, H08J11.3, C35B8.3, gpa-12, B0416.8, B0416.9, oga-1, ZK899.1, ZK899.2, rtkn-1, T14B1.1, ifp-1, F15G9.5, lec-7, gst-36,
R07B1.18, cysl-1, mir-49, F42G10.1, sek-6, W07E11.7, unc-115, erd-2.1, C07A4.5, C07A4.6, ncs-4, C07A4.4, C07A4.7, nucb-1, F46F6.5, ZC504.11, ZC504.15, git-1, mboa-7, F59F5.10, F57C7.7, F57C7.8, F57C7.14, M79.2, F11A1.13,
F13E6.10, plpp-1.3, pgp-6, acbp-3, K09C8.7, F59F3.10, del-5, sulp-7, W02H3.t1, C34F6.7, idh-2, C03A3.7, F08G12.5, aco-1, ttyh-1, F42E11.6, slo-2, pek-1, T25C12.7, trpp-9, linc-33, F52D10.7, F52D10.9, F52D10.11, F52D10.12,
sfxn-1.5, T04F8.7, D1053.4, nspa-9, F54F7.t1, F54F7.t2, F54F7.12, F54F7.13, F55G7.t2, F55G7.6, nfya-1, sams-1, C49F5.6, C49F5.11, sma-5, pycr-1, T24D3.2, tsct-1, R09A8.6, C02B4.6, C02B4.9, C02B4.13, T14G8.5, ppk-3, F11C1.7,
C53C7.8, C53C7.t3, C53C7.6, F17H10.1, F17H10.2, F09A5.3, linc-43, mir-55, mir-56, F09A5.15, F48C11.6, cyp-14A4, R04D3.14, C49F8.8, C49F8.9, C49F8.6, C49F8.13, rte-5, F02D10.t2, F02D10.11, F54B11.5, pix-1, F19D8.9, F19D8.10, K02B9.6,
K02B9.9, cytb-5.1, C04C11.16, C04C11.21, C33G3.4, F28H6.6, idhb-1, gfi-3, H01A20.2, F54E4.6, F54E4.10, csq-1, F40E10.14, tmem-184, atrn-1, F33C8.6, F33C8.4, sucl-1, F42D1.8, F42D1.11, atf-4, T04C10.11, F20D1.3, dhhc-1, C11G10.1
